Organism: Homo sapiens
Source: Enrichr library Orphanet Augmented 2021
Set type: genes associated with a disease
Resource: http://www.orphadata.org/

Genes (101):
ADAM23 ADAMTS12 ADAMTS2 ADAMTS5 ADGRA2 AEBP1 AKT3 ANGPTL2 APBB1 ARMCX1 ARMCX2 CACHD1 CACNA1C CACNA2D1 CD248 CDH11 CDH2 CDO1 CLIP3 CNRIP1 COL11A1 COL1A2 COL4A1 COL6A1 COL6A2
CORO2B CRMP1 DAAM2 DACT1 DCHS1 DKK3 DOK5 DPYSL3 ENPP2 FBXL7 FHL1 FIBIN FNDC1 FSTL1 GAP43 GAS1 HEPH IGDCC4 ITGA7 JAM3 KCNT2 LAMA2 LDB2 LHFPL6 LMOD1
LRCH2 LRRC17 MAGED4 MAGED4B MAGEL2 MMP2 MOXD1 MRGPRF MYOCD NACAD NAP1L3 NDN NID1 NID2 NREP NTM NUDT10 NUDT11 PABPC5 PCDH18 PDGFRA PDGFRB PDZRN3 PLPPR4 PNMA8B
PRKG1 PRRX1 PRSS35 PTN PTPRD RCAN2 RUNX1T1 SFRP1 SGCD SLC22A17 SPARC SPON1 SV2A TAGLN TCEAL7 THY1 TMEM200A TMEM200C TMEM47 TRO TRPC4 TUB UCHL1 VCAN ZNF423
ZNF521

Gene set: Occipital encephalocele ORPHA:268823
